Organism: Homo sapiens
Source: singleCellBase
Tissue: Esophagus

Markers, PMID 31892341 (2):
- PECAM1 (platelet and endothelial cell adhesion molecule 1)
- CLEC14A (C-type lectin domain containing 14A)

Cell type: Endothelial cells, Esophagus
Papers: scRNA-seq assessment of the Human lung, spleen, and esophagus tissue stability after cold preservation
